Transcription factor: BHLHA15 (basic helix-loop-helix family member a15)
Species: Homo sapiens
Database: ChEA3 tissue library, circulatory
Content: genes co-expressed with the factor in samples of this tissue

Co-expressed genes (300):
MIA-RAB4B, CDC42EP1, HSPA5, TEKT1, ACR, SLC8A2, ATP2B3, SQSTM1, MC5R, SMTNL1, CMPK2, RSAD2, SRMS, NHLH1, SNAPC1, TRPM1, GJB4, OR7E115P, FBXO39, NLRP9, MX1, FAM194C, OR2K2, IFIT3, DASS-161H22.6,
USP18, GJB5, EPHA8, BRPF3, IFIT1, OASL, CEACAM20, RIGI, USP36, OSBP, IFIH1, ERN1, HELZ2, IFIT5, GABRR2, ISG15, HERC6, FBRS, FUT7, AP3D1, DCLRE1CP1, IFI6, SMIM23, ALG2, RP4-641G12.3,
SRP68, OAS3, ETV7, LLNLR-304A6.2, RP11-1319K7.1, RP11-195E2.2, RRH, RP11-113K21.3, TECTA, SP110, OAS2, EPSTI1, PML, GDF15, SP6, RP1-102E24.6, IFNA20P, TRIM14, NXF5, DHX58, TRIM25, IRF7, HSD3B2, HSD17B3, SHFL,
GAL3ST1, MX2, RTP4, RIPOR1, GTPBP1, PNPT1, RP11-476C8.2, MAJIN, OAS1, RPS20P23, DDX60L, FUT5, SLC6A13, IFNA22P, VWA3A, UNC5CL, NPBWR1, AKAP17A, ZRSR2P1, CORO7-PAM16, HERC5, PARP10, GPN2, EPHA2, LY6G6C,
NLGN3, SLC35G2, OLFM5P, IFITM1, MYD88, SLC15A3, CD274, SAP130, RP11-1277A3.2, ABCB11, SLC25A28, GMEB2, IFIT2, RP11-694I15.7, STX1A, NCOR2, CTRB2, OVGP1, GH1, OLIG2, UBQLNL, KCMF1, NEURL3, SLC5A11, ARL14,
PTPN23, TDRD7, STRN4, CDV3, GNAT1, PATL1, SHISA5, DTX3L, ADAR, LRRC59, AMH, AJUBA, SH2D4B, CLDN6, IFITM3, ZNF319, CTRB1, PRSS3P4, ATXN1L, GORASP2, N4BP1, ZNF385A, CYP1A1, OSGIN1, ZC3H3,
TXNDC11, SAMD9, TADA2B, RELA, DDX60, C16orf96, CANX, BNIP5, VPS37C, CMTR1, GPR142, HSF5, ATP6V1G2-DDX39B, SEC23B, LRIT3, AOC2, RP5-1055C14.6, RP11-55J15.2, DNAJB9, REM2, ZNFX1, RNF114, PYY, SUPT5H, PYY2,
OR52K3P, ZNF316, SERINC4, ATE1OSP, PRDM10, ZFAND3, KLRG2, PRKD2, CLASRP, PARP9, RP11-466G12.3, OR7E26P, MATN1, SLC12A7, MPL, EGFL7, HPX, ZNF697, NOTCH1, SERP1, SUPT6H, PABPC1L2B, BCAN, TLR9, FNDC8,
RP11-108F13.2, SPMIP4, ATF4, LY6E, PTBP1, RRN3, UNC93B1, OOSP1, ZNF296, SLC10A5, OR10J3, BNIP3P11, TAP2, TWNK, CYP21A1P, DENND4B, IFI16, RP11-2C24.5, LAP3, BRAP, ZYX, BRD2, PRSS51, RP11-195E2.1, DNAJB11,
CEP170B, HM13, CCNB3, PIP5K1A, PLAC8L1, TMIE, ANO7L1, HMX3, NDUFA5P8, PPP1R18, MROH8, TVP23C-CDRT4, NOP14, AC079325.5, ZBTB49, KIFC3, DHX37, RP11-670E13.3, TICAM1, EIF4G1, PPP1R15A, CEP104, IL4I1, SF1, CTC-487M23.8,
RP11-17M15.2, FOSL1, PPRC1, PLSCR1, TRIM22, ALKBH1, RP4-713B5.2, ZNF777, ATXN2L, IFNA5, PARP12, CAPN15, ZCCHC2, RASSF1, YRDC, FAM86B2, SRP72, TEKT5, STX5, EN2, AMOTL2, SMN1, HGFAC, BATF2, UBQLN4,
KCTD5, GRIK4, RP11-362M19.1, ZC3H18, ARHGAP23, MIS12, ENDOU, SURF6, SETD1A, MIPEPP3, PLD6, RBCK1, RP11-112L18.1, KDM4B, TRIM5, PEAR1, OGFR, TEX2, SLC3A2, CPLX3, AP000593.6, GNG3, TRIM26, LRSAM1, AC016831.6
